# liver (part 3 of 5)

Organism: Sus scrofa
Source: TISSUES (Jensen lab), experiments channel; confidence from 1 to 5
Aspect: BrendaTissueOBO

1: A large very vascular glandular organ of vertebrates that secretes bile and causes important changes in many of the substances contained in the blood (as by converting sugars into glycogen which it stores up until required and by forming urea). 2: Any of various large compound glands associated with the digestive tract of invertebrate animals and probably concerned with the secretion of digestive enzymes.

Genes annotated directly: confidence 2, Aarhus; Array; 1 more, continued:
DNAJB9, ACOX1, SC5D, ITGA1, PPP1CC, PDIA6, SUMO2, UQCRC2, ARCN1, PANK1, AAR2, ACTR3, HSP90AB1, SEC31A, CYP4F52, ZNF207, SUCLG2, ILRUN, QKI

Genes annotated directly: confidence 1, Array (368):
H2AC12, GRIFIN, CAND1, LOC100521562, RTN4R, ADAMTS6, LTA, PHACTR3, ACVR2B, MEGF6, WFDC2, PDE1A, MAD2L1BP, POPDC1, PPARG, MYH1, TNFRSF18, DDR2, TENM1, ZNF565, CCDC88C, PSMF1, ADAMTSL3, TOP2A, TUSC3,
GIGYF1, USP22, ATP8A1, RTL1, THSD4, ITGA3, LOC100513889, DUSP18, LRRN4, FAM120C, BAIAP2L2, TET1, RUNX3, DGKH, GRIA3, PPP1R9A, SSTR5, UNC45B, CYP21A1, LOC102158679, CSF3R, CRB2, THSD7A, TSC22D1, CD55,
MIR338, LOC100624131, LOC100624226, ZBTB7C, SMCP, LRRIQ4, LOC110259080, RGS6, LOC100153205, MIR181A-1, TMC7, PHEX, IKZF2, NFASC, ssc-miR-30a-5p, MYH15, ANKRD34C, KCNIP2, TAL1, ANKS4B, ssc-miR-150, FBXO33, KCNC2, SHANK1, SLC8A2,
NME4, MIR130B, ERBB4, MIR505, PCLAF, CACNG8, TP53BP1, SLC38A5, MIR133B, IPO13, TRARG1, LOC100514909, UTP23, KCNE5, MIR370, MAP3K7, ENPP4, LOC100154182, DTNA, POU2F1, LPP, CCNB1, IL17F, PLXNB3, CADM2,
GHRHR, GP1BB, WT1, FOXQ1, AGER, RUNX1T1, SPO11, BCL2L11, GATA3, FRMD4A, TMEM191C, LOC100524431, LOC110259162, MIR326, NPPC, PTBP2, RALGAPA1, TMEM255A, SDR42E1, RNASE1, RAP1GAP2, TRAF1, CCNT1, SLC11A1, LGALS7,
ELN, ATP7A, LHFPL4, AHNAK2, LYZL6, SETBP1, SRXN1, GALR3, ERFE, KCNJ16, MIR935, CDKL5, PRRT3, DBNDD2, C1QL4, LOC100513517, KIF2C, PHETA2, SCART1, LRRC47, OPHN1, PRRT1, XK, UNC5D, CPLX1,
RNFT2, RMI2, VEZF1, C1QTNF6, GTSF1, CHIC1, CDKN1A, MTCL2, LOC100153340, F8A1, EBF1, COL11A2, TMEM237, PTPN14, NOVA2, SLC2A4, MEX3A, SLC51B, SYNGAP1, CSMD1, ADGB, FOXP3, POLD3, SLCO3A1, TRUB1,
A0A5G2RBJ3_PIG, ZAR1, AKAP17B, MIR212, RNF41, LOC100153468, GLA, MIR185, CENPM, ATP6V1B2, SPAG1, CSF1, MIR195, A0A287B5Q2_PIG, PDE3A, LOC100515534, UHRF2, LRRC20, ADAM12, ZNF644, MIR7-2, VAMP7, HES7, GAP43, KANK4,
BCL11B, LOC102165849, GTF2IRD1, CHGA, SDK1, VWA5B2, GOLGA7, GPER1, PABPC1L, WNT2B, DLGAP2, CRHR1, ASIC1, GCAT, TAP1, NLRC5, RLIM, LOC100157018, BACH2, STOX2, SEMA5A, SH3BGRL, INHA, MMS22L, KRT15,
ILDR1, ERMAP, DAGLA, SYNE1, F1RIK6_PIG, PARD3B, HAX1, MIR320, OTOP3, SLC2A12, IGSF3, H2AC21, CACNG4, ssc-miR-769-3p, AOPEP, PIGV, A0A5G2QG23_PIG, POPDC2, MIR574, PAX2, MIR23A, GSC2, MIR874, TP23, IGF2BP3,
NLRP12, VGLL3, MMP16, PDCD1LG2, FRAS1, RNF224, LHB-2, PPP1R12B, MIR342, LSM1, DCT, CD109, ATP1A4, LOC100524855, CCDC97, CDKN2B, POPDC3, SYNE4, CHST3, EN2, LOC100156664, NHS, REV3L, RNF150, HCN3,
TUBB4A, SACK1A, LOC100522569, MIR383, ZNF800, SCAI, DCX, MIR105-1, VAX1, MIR1224, PLA2G2C, ST8SIA1, LOC100152940, DACT2, EPHA5, CNTLN, EIF1AD, EBF3, LSMEM2, LOC102164547, LOC100154128, I3LKY7_PIG, RGMA, ssc-miR-199b-5p, H2AW,
SPRY1, ssc-miR-455-3p, GREB1L, KCTD3, CASP8AP2, COL2A1, GZMB, TRIM9, CENPI, CREB5, SPRY3, HIF1AN, FANK1, TPPP, B4GALNT1, DNM3, MIR122, CPT1B, SNX18, A0A287B6B5_PIG, PCGF5, NAB2, NR4A3, PLCB4, CSDC2,
BRCA1, DDX60, TRMT9B, COL22A1, DNMT3B, SACM1L, JAZF1, SYT12, F1RXJ8_PIG, PAPPA, TG, PRIMA1, APCDD1L, PELI2, NES, LOC106504189, TTBK1, TRERF1, ICA1L, DNASE1L1, MYBL2, ERGIC3, SFXN2, CAPZA2, GLIS3,
MIR182, MIR1343, ssc-miR-202-5p, NRSN2, RYR2, SHISA9, XKR6, KLHL22, OSCAR, NAV3, SLC60A1, PRR30, LOC110257159, TMEM278, CCDC39, KCNN3, OR13G1, EGFL8

Genes annotated directly: confidence 3, Aarhus | confidence 2, Array; FAANG (49):
MTARC2, KRT8, SERP1, GSTK1, SEC14L2, NACA, HSP90AA1, CD5L, CD14, QSOX1, AGMAT, FXYD7, APOA1, SLC25A4, FDFT1, ACADM, ECHS1, PTGR1, PEBP1, HSPD1, HADH, ADH4, PCK2, AGXT2, C2,
GLUD1, INMT, DPYS, NAT8, NUDT3, ALDH9A1, ITIH3, APOF-2, GATM, AFM, C8B, ST13, OLFML3, CHPT1, COMT, LOC110255172, ATP5F1B, UPB1, GSTZ1, ABHD16A, CRYZ, CYP27A1, EEF1B2, SLA-2

Genes annotated directly: confidence 2, Aarhus; FAANG | confidence 1, Array (712):
A0A286ZS34_PIG, A0A287ATV8_PIG, A0A287B4H3_PIG, AACS, AAMP, AARS1, AASS, ABHD3, ACADL, ACADVL, ACBD5, ACOT4, ACOT6, ACP1, ACP6, ACTN1, ADAMTSL4, AGPAT2, AHCY, AIF1, AKIRIN1, AKT1S1, ALDH3A2, ALDH4A1, ALG5,
AMDHD2, AMFR, ANAPC13, ANAPC16, ANKRD9, ANP32A, ANXA6, ANXA7, AP2A1, AP2M1, APOM, ARF3, ARF5, ARF6, ARG2, ARIH2, ARL1, ARL2, ARL4A, ARL8B, ARPC1A, ARPC1B, ARPC4, ARPC5, ARRDC3,
ASB13, ASL, ASPDH, ATG3, ATIC, ATL2, ATP1B1, ATP2C1, ATP5MC3, ATP6V0C, ATP6V0D1, ATP6V1C1, ATP6V1E1, ATP6V1H, BAG1, BCKDHB, BCKDK, BCO2, BLMH, BLOC1S1, BOLA3, BTG1, BYSL, C11orf1, C1orf115,
C4BPB, C4orf19, C6orf62, C6orf89, CALCOCO2, CAPZA1, CARHSP1, CCDC47, CCL19, CCL21, CCL5, CCM2, CCN1, CCNG1, CCNL2, CCT2, CCT3, CCT4, CCT6A, CCT7, CCT8, CD68, CDC26, CDK9, CEBPA,
CENPV, CHCHD10, CHCHD2, CHCHD3, CHMP3, CHMP4A, CHMP4B, CHURC1, CIB1, CINP, CITED2, CLDN14, CLDN3, CLDN4, CLEC3B, CLK1, CLNS1A, CLPTM1, CLPTM1L, CLTC, CLUH, CLYBL, CMAS, CNDP2, CNN3,
CNOT7, CNPY2, CNPY3, COL18A1, COL3A1, COPB2, COPS4, COPS5, COPS7A, COPZ1, COQ5, COQ8A, COQ9, COX17, COX4I1, COX5A, COX5B, COX6B1, COX7A1, COX7A2, COX7C, CPOX, CPT2, CRAT, CREB3,
CRLS1, CRYAB, CRYBG1, CRYL1, CST3, CTRC, CTSA, CTSS, CUTA, CXCL16, CYB5R1, CYP2B6B, CZIB, DAO, DARS1, DBT, DCAF11, DCAF6, DCAF8, DCPS, DEK, DELE1, DEPDC7, DERL1, DFFA,
DHCR7, DHRS1, DLD, DLST, DNAJA1, DNAJA3, DNAJB11, DNAJC12, DNAJC15, DNAJC22, DNASE1L3, DRG1, DYNC1I2, DYNLL1, EBPL, ECHDC3, ECM1, EDF1, EEF1D, EHD1, EIF2B1, EIF3A, EIF3D, EIF3E, EIF3I,
EIF3J, EIF4A2, EIF4EBP1, EMC2, EMC3, ENG, ENO1, ENSA, ERGIC1, ERH, ETFRF1, F1RN91_PIG, FADS6, FAM120A, FAM20A, FARSB, FBXO9, FBXW5, FCER1G, FKBP4, FKBP5, FTCD, FUCA1, FUOM, FUS,
FXR1, GAA, GABARAPL2, GALE, GALK1, GALM, GALNT1, GALT, GARS1, GATC, GBA2, GGACT, GGCX, GGH, GLMP, GLYCTK, GM2A, GMDS, GMPR, GNAI2, GNG10, GORASP2, GOT1, GPD1, GPS2,
GRB2, GRHPR, GRSF1, GRTP1, GTF2B, GTF2I, GUCD1, GUSB, H1-3, H2AZ1, HABP4, HACL1, HADHA, HADHB, HAPLN3, HDGF, HEXA, HEXIM1, HIBCH, HIGD1A, HIGD2A, HINT1, HJV, HM13, HMGB1,
HMGCL, HMOX2, HNRNPA2B1, HNRNPAB, HNRNPD, HNRNPH3, HOGA1, HOPX, HPN, HPS5, HS6ST1, HSD17B7, HSPB8, HYOU1, IAH1, ICMT, IDH3B, IER3IP1, IFI30, IFT46, IGFALS, IGFBP7, IL4R, ILK, IMMT,
INHBE, IRF3, ITGA5, ITGB1, IYD, JPT2, JTB, KCTD5, KDELR1, KDELR3, KHK, KTN1, KYAT3, LACTB, LACTB2, LAMTOR1, LAMTOR4, LCP1, LDHB, LDHD, LEPROT, LHPP, LIMS2, LIPC, LMF1,
LMO4-2, LOC100512195, LOC102162486, LRPAP1, LRPPRC, LSG1, LSM14A, LSM6, LTBR, LUC7L3, LZTFL1, MANBAL, MANF, MAP1LC3B, MAPK14, MARCHF5, MARCHF6, MARCKS, MBTPS1, MCEE, MCRIP2, MEA1, MED8, MESD, MFGE8,
MGAT2, MGMT, MIA3, MIEN1, MIF4GD, MLF2, MMAB, MMP19, MOCS1, MPC2, MPDU1, MRM1, MRPL1, MRPL13, MRPL14, MRPL18, MRPL20, MRPL3, MRPL38, MRPL46, MRPS17, MRPS21, MRPS24, MRPS26, MRPS34,
MRPS5, MSH4, MTARC1, MTCH1, MTFR1, MXD4, MYH14, MYL9, NADK2, NAGK, NAGS, NAP1L1, NAPA, NCSTN, NDUFA12, NDUFA9, NDUFAB1, NDUFAF3, NDUFB2, NDUFB6, NDUFB9, NDUFS1, NDUFS2, NDUFS6, NEIL1,
NEK6, NFIL3, NFKBIA, NHERF1, NIFK, NIT2, NME1, NMRK1, NOP53, NOPCHAP1, NPC2, NQO2, NR1I3, NRBP1, NSMCE4A, NUCB1, OGDH, OGFOD3, ORMDL2, OSTC, OSTF1, OXSM, PA2G4, PABPC4, PAF1,
PAFAH1B1, PAFAH2, PAICS, PAPSS2, PARK7, PCOLCE, PCSK9, PDAP1, PDCD4, PDCD5, PDCL3, PDIA5, PDK4, PDZK1, PEA15, PECAM1, PELO, PEPD, PEX14, PEX5, PGAM1, PGD, PHYHD1, PIGC, PJA2,
PKM, PLA2G12B, PLBD2, PLPBP, PNRC1, POLDIP2, POLR1D, POLR2G, POP7, PPP2CB, PPP2R1A, PPP2R5A, PPP4R3A, PREP, PRKAR1A, PRODH2, PRORP, PRRC2A, PRSS55, PSEN2, PSMA3, PSMB7, PSMC1, PSMC5, PSMD11,
PSMD3, PSMD6, PSMD8, PSME1, PSME2, PTGR2, PTOV1, PTPN11, PTRH2, PTTG1IP, PXDC1, PYM1, PYURF, QPRT, RAB13, RAB18, RAB2A, RAB40B, RAB6A, RABAC1, RAD21, RALY, RAMP2, RAN, RANBP1,
RANGAP1, RBBP9, RBKS, RBM17, RBP1, RCBTB1, RCL1, RCN2, RDH11, RER1, RETREG2, RETSAT, REXO2, RFC2, RGCC, RHEB, RHOA, RHOB, RING1, RIPK3, RMDN1, RNASET2, RNF11, RNF149, RNF167,
RNF5, RNPS1, RPL32, RRAS, RSRC2, RTCB, RTP3, RUVBL1, SAP30L, SAR1A, SARAF, SARS1, SBDS, SCAMP2, SCAMP3, SCPEP1, SDC3, SDF2, SDF4, SDSL, SEC11C, SEC16B, SEC24C, SELENBP1, SELENOO,
SEPTIN2, SEPTIN7, SERBP1, SERINC3, SERPINH1, SET, SF3A3, SGK1, SGMS1, SH3BGRL2, SH3GLB1, SH3GLB2, SKIC8, SLA-DQB1, SLC16A1, SLC25A1, SLC25A11, SLC25A15, SLC25A17, SLC25A20, SLC25A3, SLC33A1, SLC35A3, SLC35F5, SLC35H1,
SLC39A1, SLC39A5, SLC39A7, SLC43A2, SLC46A3, SLC50A1, SLC5A6, SLC6A12, SMARCB1, SMIM11, SMIM15, SMPD1, SND1, SNF8, SNX17, SNX3, SNX5, SNX9, SOD2, SPCS1, SPCS3, SPRYD7, SRP54, SRP68, SRP72,
SRPRB, SRSF6, SRSF9, SS18L2, SSBP1, SSR1, ST3GAL1, ST3GAL3, STARD10, STARD4, STEAP3, STUB1, SUCLA2, SUGCT, SUN2, SUPT4H1, SYNCRIP, TAF15, TAGLN, TARS3, TCEA1, TCP1, TDP2, TERF2, TEX261,
TEX264, TGM2, THOC7, TIMD4, TIMM50, TIMP3, TKT, TLN1, TM4SF1, TMA7, TMBIM1, TMCO1, TMED4, TMED5, TMEM115, TMEM128, TMEM140, TMEM184C, TMEM214, TMEM230, TMEM248, TMEM259, TMEM63B, TMEM70, TMEM86B,
TMEM98, TMPRSS6, TMUB1, TNFRSF1A, TOMM20, TOMM22, TOMM7, TOP1, TOR1AIP1, TPI1, TPM2, TRABD, TRAP1, TRAPPC2L, TRAPPC4, TRIAP1, TRIM26, TRMT112, TSPAN13, TTLL12, TTYH2, TUBA8, TUFM, TVP23C, TXN2,
TXNDC17, TXNL1, TXNRD1, TYROBP, UAP1, UBALD2, UBE2N, UBE2Q1, UBFD1, UBL7, UBXN1, UBXN4, UCHL3, UFC1, UNC50, UQCRC1, UQCRFS1, URAD, UROC1, UROS, VKORC1L1, VNN1, VPS28, VPS72, WDR55,
WTAP, XBP1, XDH, XYLB, YBX3, YIPF2, YWHAH, YWHAQ, ZCCHC17, ZFAND2B, ZNF146, ZYX

Genes annotated directly: confidence 2, Aarhus (26):
RNF128, F1S2I6_PIG, I3LCL5_PIG, F1SRB7_PIG, EIF1AX, EXTL1, TIMM17B, LOC100624590, TIMM8A, A0A287BMT3_PIG, RGN, MT3, F1SLI2_PIG, LAGE3, EIF2S3, LTAP1, RBM3, ATP5PF, RSU1, F1SB89_PIG, F1RTU6_PIG, PQBP1, SEC22B, SNX12, SYCP3,
TRPM8

Genes annotated directly: confidence 0, Array; FAANG (211):
A0A287BQ31_PIG, ABL2, ABT1, ACER2, ADAMTS12, ADAMTS15, ADAP1, ADAT2, ADRA1B, AGTPBP1, AHCYL2, ANGPT2, ANKRD42, ANXA8, APOBEC3B, ARHGEF40, ARID3B, ATAD2, B4GALNT2, BBS12, BCAT1, BCL10, BHLHE41, BTBD19, C1orf112,
C1RL, CAPN3, CAPRIN2, CASP8, CCBE1, CCDC15, CCDC88A, CCNE1, CD69, CDS1, CECR2, CENPK, CEP290, CEP89, CHST10, CIART, CLASRP, CMAH, CRTC3, CTF1, CTNNBIP1, DACT1, DBP, DCLRE1B, DMP1,
DMPK, DNAAF8, DNAH9, DNAJC9, DNAL1, DSN1, DZIP3, ELAC1, ENGASE, ENTR1, ENTREP3, ESCO2-2, F1S1S3_PIG, FBXO25, FCN1, FCSK, FGD5, FKBPL, FRK, GALNT7, GAS7, GASK1A, GDF11, GGT7, GK5,
GLI1, GPC1, GPD2, GUCA2B, GUCY1A2, HAVCR2, HHIPL1, HOXA4, HOXB3, HPS1, HSPBAP1, I3LA07_PIG, IFFO2, IFT122, IKBIP, INF2, ITPRIP, JAG2, JAM2, KCNQ5, KDM6B, KLF5, KSR1, LETM2, LNPK,
LOC100152428, LOC100155138, LOC100511937, LOC100515837, LOC100736743, LOXL4, LRRC45, LUM, MAML3, MAP3K8, MDFI, ME1, METTL2A, MICALL1, MMP24, MNMIP1, MYPOP, MYRIP, NANOS1, NEB, NEURL1B, NFATC2, NNAT, NRG3, OASL,
ODAD4, OSBPL10, PAFAH1B3, PCYOX1L, PFKFB2, PGM2L1, PHTF1, PLAGL1, PLCB2, PPP1R13L, PRDM15, PREX2, PRKAR1B, PRTFDC1, PTCH1, PTPRE, PVRIG, PXDN, RAB27A, RACGAP1, RAD18, RALGPS2, RASA2, REXO5, RGS7,
RNF157, ROBO4, RRM2, SCIN, SDF2L1, SELP, SEMA3G, SERAC1, SERPINB8, SFTA2, SGMS2, SGSM2, SIGLEC5, SIRT7, SLAMF6, SLC13A3, SLC16A7, SLC25A24, SLC28A3, SLC37A1, SLC41A1, SLC44A4, SLC4A7, SLC5A4, SLC60A2,
SLCO2A1, SLIT2, SMO, SNX20, SORT1, SPATA17, SPC25, SPICE1, STX6, SULF1, SYTL2, TAF5, TAMALIN, TBC1D19, TBPL1, TENM3, TFPI, TIPIN, TMOD2, TRMT10B, TRPC6, TTC21B, TTLL3, UPP1, WDR62,
WFDC3, WNT2, WNT4, XIRP2, ZCCHC4, ZFP30, ZNF34, ZNF436, ZNF606, ZNF641, ZNF684

Genes annotated directly: confidence 2, Array; FAANG (27):
UOX, THRAP3, SURF4, TRIP12, PNRC2, ALDH1L1, RBL2, EIF6, STAT1, LCAT, ELOVL5, ZCCHC24, ARL6IP1, CMBL, APH1A, BCO1, POLR2F, F12, RARRES2, DPP7, PSMB1, AKR1A1, BSG, SDHA, AGPAT3,
MEAF6, TNFRSF1B

Genes annotated directly: confidence 1, Array | confidence 0, FAANG (111):
A0A5G2QED1_PIG, ADAM19, ADAMTS10, ADAMTS9, ADGRL1, ANKRD50, ARHGAP24, ARHGAP32, ARHGEF17, ATP5MF, ATRNL1, ATXN1L, AURKA, BBC3, C20orf194, C7orf25, CABYR, CBL, CCDC14, CD36, CD37, CD84, CDC7, CDKN2A, CELSR1,
CEP43, CEP85, CFTR, CHI3L1, CPLANE1, CSTF2T, CYFIP2, CYTH4, DCHS1, DENND1A, DENND1B, DMXL2, DSPP, EEF1AKMT3, ELOVL2, ENTPD6, FBXO32, FOXP2, GAS2L3, GNRHR2, GYPC, H2AC20, HAUS6, HDAC9, HEXD,
HIC2, HPRT1, INO80D, ITGA2, JMY, KANSL3, KATNAL1, KIF2A, LAMA2-2, LAX1, LOC100624152, LOC102158693, MAP3K9, METTL25, MPPED2, MTHFD2L, MTMR9, MYOF, NCAPG2, NOL12, NOL3, NOL4L, NOVA1, NRAP, NUDCD1,
PIK3R5, PLEKHM3, PRELID3B, PRRX2, PTPN13, PTPN4, PYGO1, RAB31, RASAL2, RELT, RGS4, RNF139, ROBO1, SCARA3, SCD5, SCMH1, SDCCAG8, SEMA6D, SERPINE1, SLC25A35, SLC66A2, SMARCC2, SOX9, SPATS2, SPHK1,
STIL, TLE4, TMEM231, TMEM26, TNRC6C, USP37, USP45, WDR47, ZBTB43, ZFP14, ZNF862

Genes annotated directly: confidence 1, Aarhus; Array; 1 more (1519):
RHOT1, NKAPD1, INVS, SMU1, CYTH2, ATF7, KPNA3, PAN2, ARID4B, RSF1, DDX54, NKG7, RBM6, PISD, BLOC1S2, SALL1, ELF1, RALA, LTBP1, HS2ST1, STEAP4, CHDH, COL14A1, IL17B, SSH1,
RABGAP1L, BABAM2, TSEN15, KLHDC3, ANO6, WARS1, DENND10, ADD1, PRKAB2, CYBRD1, GAL3ST1, ITGB2, LOC100514282, HEMK1, ZNF384, SEC22C, NUDT13, LPIN3, SETD5, MIER3, SIPA1L1, FCHSD2, ARMH3, BMI1, RANBP9,
GCN1, CYGB, PLK2, EIF4E, INPP5B, MEGF9, XPC, POLR3F, ERLIN2, FMOD, KIF13B, MKKS, TPK1, CNOT8, EVI2B, N4BP2, POGK, METTL4, NCBP3, ZFYVE21, WDR59, ATF2, TP53RK, C1orf21, IPO11,
HYKK, GAB1, AGPAT1, CHD1L, LRRC8B, RYK, GNA14, LRATD2, IRS1, PXMP4, NUP54, LDLRAP1, ZNF618, IP6K1, MAP3K20, PIP4K2A, UTRN, ING4, WDR48, SLC17A5, CYTH1, IDH3A, DAAM1, SUPT7L, HLCS,
TMEM222, TGFBRAP1, KCTD2, HLTF, PLCB1, ZMPSTE24, RBBP6, GAK, THRA, SEC23IP, GOPC, GCLM, YAP1, HYCC1, PANK3, PRUNE1, IFI44, MFSD11, ADAM10, CLSTN1, CSTF1, TOX4, RIN3, CGRRF1, MMD,
E2F4, THBS1, RGL1, TMEM183A, KANSL2, WHR1, R3HDM1, POLR2B, AP5Z1, EPS8, NIPBL, PAXBP1, MTMR10, SIGIRR, PDLIM5, IARS1, HSPA14, PHF12, SLC1A1, UBE2W, SPOPL, EIF5B, EDEM3, ITSN2, FBXW11,
IL17RA, ICE1, RSPRY1, SCRN3, CARNMT1, LOC100525350, RPF2, MRPS35, GOSR2, VCPIP1, MTMR4, TBC1D2B, SPTLC1, M6PR, ARMC1, TADA2B, GUF1, FAM13A, EXOSC10, KCNT2, LRBA, COPG2, RANBP6, ZMYM5, UNK,
ASXL1, RAB8B, NPEPL1, AMZ2, ZZZ3, WSB2, MIOS, DNAJC13, PTGES2, KANSL1, HIRA, CTTNBP2NL, SKA2, DARS2, RNF19A, CDC73, UQCC2, MRPL19, TPP2, ALDH18A1, WASF3, COQ2, CREB1, ATXN3, GTPBP10,
WDTC1, B4GAT1, ORC3, PLEKHO1, NUP155, HMG20A, STAB1, USP8, SCAF8, NCOR2, SVIL, VSIG10, TRPC1, PITPNM2, RTN4RL1, TIPRL, VPS37A, PTPN21, KIAA1671, NMNAT1, TJP2, LOC100524999, STK17A, USP2, BRD10,
MBD6, MCMBP, ABHD13, TOMM34, DGAT1, LOC102159861, RCOR3, ACOX3, C1orf53, ZNF24, TMEM37, RFX1, CAMK2G, MMP2, DNTTIP2, BRD3, ARL6IP5, C14H12orf43, POLR2M, MIGA1, PIGT, SMAP1, VAMP2, GNPTG, CCDC6,
LRRFIP2, ESYT2, METAP2, NT5E, GDF9, CD48, MBTD1, GRK3, BTRC, TMX4, TDRD3, AFTPH, STAMBP, MYC, TRMT10A, MRPL50, MED9, ARHGEF7, ANTXR1, BCL6, TMEM120B, RAB29, CYRIB, VMA12, LATS1,
MORC2, CRISPLD2, RHOBTB1, ORC5, DES, RPP38, CREM, HCFC2, ATXN7, CERS5, GNB5, EXOC7, C2orf76, DNAJC2, MDM2, RASGEF1B, ASB3, DXO, OGFRL1, OTULINL, LAMB1, RNF144B, STX7, DIPK1A, ARHGEF2,
IGF2R, EHBP1, ANKRD12, METTL3, WNK1, AIFM2, PARD6B, SHPK, LTN1, MMP15, MOV10, ROCK1, KTI12, EXOSC1, CRADD, SGSH, CAPN5, CORIN, SEC24D, FUBP3, ANKRD40, DPT, LACC1, CCN2, PARN,
CD2AP, SYPL1, ORC4, RBMS1, MTRR, GFM1, TRIM47, WDR26, ANAPC7, HGSNAT, CRBN, CAMK2D, USP4, ODR4, TMEM245, GLB1L, ATP23, KDM3A, HEXIM2, CSF2RB, SLC25A40, CACNA2D1, PHYHIPL, DZANK1, TSHZ1,
ARID5B, NRDC, ZC3H13, PDK1, TANC1, ERN1, BTBD1, DENND4A, ERG, SPART, NFYB, TOP2B, LRIG1, ABCA1, RHPN2, RGPD4, KHDRBS3, PSPC1, CHST15, PRKAG2, SUSD6, EYA3, FCHO2, EEF2K, U2SURP,
CLCC1, RNF44, PKP4, LCP2, ZNF106, TRAM2, MYADM, DPH5, CDCP1, NUP153, LOC100153598, TMEM39A, UBALD1, PDIK1L, SYNE2, GAPVD1, PTPN1, FGD6, WDR43, RAB23, CCNH, SIKE1, KIZ, UBE3B, TMEM184A,
CWF19L2, WHAMM, GNB2, REPS1, ARHGAP12, ERMP1, KCTD6, RELCH, KHNYN, TMEM260, TEAD3, RNGTT, PUM2, MAP4K4, LOC100154179, MYO10, NR3C1, THAP5, ITSN1, EPHA2, L3MBTL3, SLC25A26, SFT2D2, ARFGEF1, PPARD,
AMD1, RILPL1, KIDINS220, RAI14, NCBP1, NEDD4L, EGLN1, SEC22A, ZNF318, GOLGA1, SETX, DHX32, FLT1, ATP2A3, TEC, AGO4, HSPA13, DONSON, PRPF4, NCKAP1, NEK7, MTERF3, MERTK, PDGFRA, VPS41,
IFNGR1, CADM1, GALK2, PLXND1, CCNK, MRPL17, TESK1, SLC8B1, IPO8, ZBTB11, LOC100512926, AATF, F1RW79_PIG, LDAH, NAA50, ZNF281, PYROXD1, XRCC5, POGZ, PI4KB, XPO6, WASL, DYRK1B, PTPRC, UBE2D4,
SH3BP2, MEF2D, CAMKK2, KAT7, SAP30BP, FAM185A, TWF1, ATE1, HEATR5B, PLIN2, DENND11, RRM2B, ABHD18, MAK16, SEC14L1, ANKRD28, LRCH4, LRRC57, WRN, MINPP1, CNOT11, PPP1R2, SLC16A5, BTBD9, TSPAN12,
USP28, GYS1, TRMT6, DCUN1D4, BMS1, RAB22A, CPSF6, DDX42, CDK12, SNX27, C1orf74, ENOPH1, KDM1B, SP110, FUCA2, KLF3, GAREM1, ANK3, TRIM24, HSF4, TBCD, EML4, PLEC, CHSY1, FBXL4,
DEDD, ZMYND8, MRPS22, FOXP4, PES1, CHMP2B, FGFR1OP2, TMX3, GNA12, PGM5, FARP1, TRIM27, GBF1, SNX19, RPS6KC1, MEMO1, DLAT, DTD1, VPS54, BUD13, PLA2G7, WIPF2, N4BP1, NPC1, MSL2,
RBMS2, AHCTF1, MAPRE1, SMARCAD1, TRIP11, ASAP1, DCTN5, CARD10, PSME4, CHPF2, ZNF326, MEX3C, DENND4C, SNRNP200, MAIP1, RPS6KB1, ST7, PCNA, TTYH3, ZBTB41, BMP1, FKBP15, GOLM1, RXRB, C5orf24,
RCSD1, ZDHHC20, TTLL1, PALS2, EXOC5, NUBP1, MED17, YLPM1, PRKAA2, TAF5L, PIAS1, KIF16B, CNOT2, SLC25A37, CD9, NEMF, SOS1, SELL, CHMP5, METAP1, TSC1, GATA6, BCR, TIGAR, MXI1,
PTPRG, IQGAP1, SNTB2, CLCN6, CASP3, ANKRD27, RBSN, CXADR, VPS36, TENT5A, EXOSC4, RPP21, DNAJB4, PAQR3, CREBZF, GBA3, THNSL1, SGPP1, TAPBPL, COX15, ACSM5, MRPL35, CLPB, MAP3K21, ADCK5,
RAPGEF1, CASC3, CORO6, PRP4K, CRIM1, WAPL, MYO1D, TRMT13, UBR3, BACH1, NRBF2, ST7L, LOC100622590, LSR, CCDC186, PALS1, MAP4K3, STRBP, VPS13D, LRRC8A, CCDC93, TMEM170A, TMCC3, SRPK1, RTF1,
PANK2, VPS53, BBS4, PRKAR2B, WDR70, PLEK2, NAA15, PLA1A, PTPRA, USP12, KIF21A, FBXW4, PARP3, SDE2, GPANK1, NTAQ1, CREBBP, PI4K2A, EXOSC8, ALG10, GDAP2, TMX1, C11orf52, ACVR1B, GJA1,
ELP1, SDR9C7, ASCC1, HLF, RABIF, NAA30, AGA, TRUB2, COG7, AAGAB, APLF, ASPH, RYBP, PRPF39, ARID1A, ZBTB10, SLC25A21, WWTR1, SPAST, MAPKAPK5, BAZ1A, UBLCP1, CD1D, PLPP2, RIC1,
BDH2, TDG, B4GALT5, PIGO, DAB2IP, CNPPD1, MRPS18A, TXNRD2, METTL6, CNNM3, SLMAP, RMP64, TFIP11, YIPF1, KLF13, SSH3, RBBP5, POLR2A, SORBS1, AIDA, SLC19A1, C1GALT1, EBNA1BP2, NGLY1, FBH1,
TBL2, SRM, NCK2, SEC24B, TTC3, ZNF703, MTFR1L, CCNDBP1, INPPL1, SPECC1L, TBC1D13, CCDC43, COL6A2, SNX14, CHD8, HDAC2, NOTCH2, RNLS, DGCR8, LXN, DCUN1D3, C12orf4, FAM53B, CLEC14A, KLHL28,
PPHLN1, DDX50, HECTD3, HBS1L, ITGA10, VIPR1, PTPRS, KDM1A, TM4SF18, ABI1, INHBA, GATA4, HDDC3, LZTR1, ESF1, CNRIP1, GMCL1, ARHGAP21, DENR, RAB11A, OSTM1, ZNF148, PRKD3, UXS1, SLC49A4,
IST1, ACTR1A, PCSK7, SLC7A9, ASH2L, SERTAD3, STAM2, LDLRAD3, CHORDC1, KDM2A, MTO1, PPP2R5C, TLE1, HECTD1, LOC100152536, LOC100517129, MED6, LRP11, ELP2, CHUK, LIN54, VPS33A, BMP2K, CRYZL1, UBR2,
ATP9B, CALCRL, ZDHHC14, NMD3, MYCBP2, IKZF5, MCM3AP, ESS2, MON1A, PDPR, ADCY6, PHLPP1, SLC71A1, CABIN1, ZRANB1, STARD13, PARP1, KAT14, P4HA2, SSX2IP, PPP1R15B, ABCB8, ASB6, FBXO7, LOC102158088,
STK24, SBNO1, RAB3GAP1, KLHL3, NSUN4, TIA1, LOC100621521, DCN, SNRK, PAQR9, POFUT4, STAT5B, RPRD1B, ZCCHC2, MRTFB, MTPAP, RNF38, CD3D, GATAD1, DCAF12, FNBP1, SMNDC1, SREK1IP1, MAPDA, ADO,
NUS1, QRICH1, KLHL9, ZNF507, SNAP29, TTC1, LRP6, SPNS1, ATAD2B, PIGN, CLIP1, ABR, PIK3C2A, DDX18, POLR2C, CDK10, WASF2, FRRS1, SLC61A1, PRPF40A, PFKL, ABCB1, FGL2, LOC100522401, ENTPD4,
MMP7, FBXL3, BPNT1, SMARCAL1, EMP3, RIMKLA, PAN3, SLC22A23, CSTF3, EP400, CASTOR1, MAGI3, PITPNB, CLEC16A, AGPAT5, SLC39A11, TRA2A, ADCY9, PPP6R1, RAB3D, ARGLU1, DLG1, CDC42SE1, PPIG, NXF1,
ZFP64, BROX, CCDC71, PINX1, RFC1, CNOT9, LOC100737113, RBCK1, RNF145, ANAPC5, EFCAB14, NCKAP1L, BLTP3B, STYX, PLEKHA6, EP300, CD4, ASCC3, GORASP1, PRNP, TM7SF3, INTS14, PCF11, PIP5K1A, IFIT2,
ADAM9, TMEM41A, GPAA1, COG6, ACVR2A, XRN2, SBNO2, TBC1D23, TP53INP2, BMPR1A, CCNG2, XPO1, SLC19A2, UHMK1, TAF4, PNPLA8, HS1BP3, KMT2C, EPB41L2, PIP4P1, AZI2, TTC9C, RBM27, NHEJ1, PLAA,
CAPN15, PLPP5, TNFAIP3, CDK5RAP2, XPO7, SMG7, DESI2, NIPSNAP3A, TRRAP, LMBRD1, CATSPER2, TSPAN9, SMAD3, DCTD, FAM171A1, CPPED1, PUS1, PDCL, PPP2R2A, SMAD4, TSLIG3A, ODF2L, SLC30A9, FHL2, SCO1,
CCL4, WDR82, TRAPPC8, GARRE1, CASP10, SECISBP2, LOC100626318, UBTF, DENND5A, CRTC2, OMA1, SLTM, MAGI1, BCAS3, STX2, NOC3L, RANBP10, BAZ2A, FOXN2, EFL1, SGK2, FYTTD1, GALNT2, PPP1R7, CDK8,
TRIM44, CADPS2, PLEKHA8, MAP3K3, VSIR, ODF2, P3H1, ESYT1, IRAK4, PPTC7, ADGRF5, ZC3H14, TUFT1, RAB4A, BLZF1, RABGEF1, CLASP2, MTMR3, PARP4, SUPT6H, UBE4B, SGTB, ACKR5, GEMIN5, SLA-6,
KIFBP, NCOA5, LIMA1, TMOD3, LZTS2, CUL5, ERCC8, TADA2A, EHMT2, MAPKAPK2, KATNA1, BCL2L1, NUP98, SLC35A5, NUP85, DCAF1, CD2, PRCC, ABRAXAS2, KANK1, BTBD3, EIF2S1, NBN, TLR2, AKAP11,
SNRNP40, POLDIP3, EPC1, TJP1, TIMM21, NEO1, DHDDS, ACTL6A, INTS6, RASSF8, SETD2, HVCN1, SLC35B3, STX16-NPEPL1, CNOT3, USP38, LMF2, TRIM8, SFXN5, DHX16, RECK, UBE2Z, MAP2K4, MED15, CDCA7L,
KAT8, DRAM2, TGFBR3, SRGAP2, LYN, MINK1, MYNN, AGPS, ASB1, HMBS, LPIN1, GTF2A1, SIN3A, B3GALNT2, THUMPD3, FUT1, RWDD4, POLR3D, CDC5L, ZDHHC3, CIZ1, ARSG, PSEN1, IARS2, SLC30A7,
ADPGK, FGR, PARP2, SF3B4, NPR1, ELL2, LAMC1, XPO5, STK3, INTS3, SAMD4B, ABCB10, ADGRL4, UNC13D, INTS12, PARVA, PARP16, HYCC2, UBR1, VTA1, MBNL2, ATG7, ERO1A, RALB, METTL24,
FAM180A, CAVIN3, ZNF217, CMIP, ATN1, ERI3, HIP1R, FNBP1L, MASP2, USP19, KIFAP3, USPL1, CCDC50, SLC15A2, SLC12A7, SIDT2, TSNAX, PPCS, GRAMD1C, USP30, HAND2, DHX37, LDB1, FAM120B, SS18,
IQSEC1, IBTK, CUEDC2, MAVS, ABCC3, ZCCHC14, FAM20B, SYBU, NEK4, MFAP3L, TMTC2, NDST2, MAPKAPK3, STK38, RETREG3, OPA1, RNF111, TAF2, CPXM2, CDK18, HSPG2, COL5A2, NECTIN1, ZFYVE9, PAK1,
CAVIN2, RCC2, MAPK1IP1L, ANKRD49, HRH4, CPEB2, NUP205, COG5, IFIT1, DOCK4, KRAS, CDK13, RBM7, ART4, RARS2, F1SDC8_PIG, PLEKHA5, KHDC4, PARG, NUP133, RAB3GAP2, TNPO3, MAP2K5, WDFY3, BCL2L13,
UTP4, LIMS1, MMS19, ASH1L, MOXD1, PKP2, PEX11A, DDX21, STK35, SUPT3H, FLVCR1, FITM2, SNX7, LHX2, PIK3C2G, JARID2, DCP1A, STAM, DLGAP4, TM2D3, RBPJ, STXBP3, OXSR1, IFT52, SUDS3,
DYNC1I1, GOLGA3, MYO1E, CTIF, ATP6V0A2, POU2AF3, MIEF1, TMEM181, DPP8, PHF2, ZNF609, PLEKHB2, PLXNB1, HCFC1R1, TMEM243, DEPDC5, UTP25, HNF1A, BACE2, RFK, NQO1, SNAP23, CLCN3, ITIH5, TCTN1,
MARVELD3, APPBP2, LRRC41, COBLL1, MCAT, INO80, FRMD6, ALG3, SMAD2, GNAI1, SCYL2, SLC2A8, ETS1, TRMT2A, PDZD8, LOC102161654, RAPGEF2, FYRD1, DDX28, SRCAP, BFAR, FAM114A1, TSC22D2, IFRD1, RBM18,
FCF1, ARID4A, IFT43, ANO10, STAU2, SLC66A1, LARP4B, CCDC149, CLK2, RNF144A, CENATAC, RBPMS2, GCC2, TPMT, MON2, NFKBIL1, TADA3, PUM3, MBIP, HSPH1, MFSD8, VPS4B, RFC3, UBQLN4, PCYT1A,
OGFOD2, SMYD2, FAM149A, MTREX, EIF2B5, PPP1R15A, HSF2BP, PPIL2, EZR, INTS8, BSCL2, TIPARP, IGSF11, FBXO11, MBD2, PTPRB, FPGS, MYD88, FRMD4B, SNAI2, EXOSC9, AFF4, SETD7, GMPR2, ACTR8,
CCDC90B, SLC22A17, SAP130, DYNC1LI1, FAF1, RASIP1, MRPL47, SFMBT2, PI4KA, FBXO22, PIGU, MED1, GDF2, ROCK2, SPPL3, NECAP2, ZDHHC16, ASAP2, USP3, TASOR, USP15, RPP40, FAM76A, DPYSL2, SPTLC2,
PIH1D1, LIG3, WDR20, ADAR, HERC4, GTF3C5, VPS39, NPTN, VIRMA, HEATR5A, SAMD8, WDR75, MAP3K1, TAOK3, C2CD2, TRIT1, PPIE, BIN1, TMEM25, SPRED1, AEBP2, CNOT4, STAG1, TYSND1, VEZT,
DHX57, MTIF2, SCRN2, GTPBP1, NOL11, SLC13A5, SLC44A3, LEO1, NAXE, AFG2A, PPP1R10, KIF5B, MCU, RFC5, SCFD2, ASB7, RPE, CUX2, TNS1, CDC42BPA, ERBB3, MTHFR, ITPK1, CSNK2A2, SERPINE2,
CUL2, NAAA, SRF, PPP1R12C, ARRB1, EDRF1, GTF3C3, WWOX, UBP1, PTBP3, VPS13B, SLC30A5, SMPD4, ZKSCAN1, KLF6, NHSL1, C1orf131, SLC7A8, PEX13, DNMBP, RBM26, DSG2, ERO1B, SMC6, NAA35,
APBB2, RCOR1, TMEM87A, MPPE1, TNPO1, SP3, LOC100515643, CIAO1, ELMO2, PDS5B, THAP12, OTULIN, BPNT2, PPFIBP1, ZBTB16, BCL9L, GPR39, SFRP1, PARM1, SHOC2, ASAH1, CPNE1, ICE2, TRIM33, CIDEC,
EIF4A3, ECD, BLTP1, UBE3C, C12orf29, ZNF134, L2HGDH, TBX3, PDGFC, ITGA6, SOCS5, BRD4, SRSF7, RNF26, DDR1, CAPN7, ATP2B1, TM2D2, LNX2, SCAF4, DNAJC21, DPY19L3, RBM8A, ELF2, COG8,
PHRF1, RRP15, PARL, BAIAP2L1, KDM5B, ARFIP1, MTERF1, BID, SPRY4, PRKCI, BANK1, KIF7, CABLES1, SNX13, MPLKIP, VAMP4, CDYL, SRC, EDC3, DICER1, MAN2A2, TBC1D15, SKIC2, SCAF11, ALKBH6,
KCTD20, AGK, PCNX1, ITGB1BP1, GGA1, MESP2, CRLF3, NR2F1, TTC14, GOLM2, CHD2, ABCF3, SLC25A32, SP1, WIPI2, FXN, EXTL3, ZFYVE1, SLC25A29

Genes annotated directly: confidence 0, Aarhus; Array; 1 more (284):
A0A5G2QE41_PIG AAK1 ABCC5 ABTB1 ACE ACOT7 ADARB1 ADAT1 ADORA2A ADPRH ADRA2A AFG2B ANGPTL2 ANKRD22 AP5S1 ARHGEF11 ARHGEF25 ASPN ATP2B4 ATXN7L2 AXIN2 BCAS4 BCDIN3D BHLHA15 BLOC1S5
BMP5 C12orf66 C4orf46 C8orf34 CAMKK1 CARS2 CASP9 CCDC102A CCDC30 CCDC66 CCDC69 CCN3 CD300LG CD38 CD72 CDC25A CDC25B CDH13 CDK14 CDK3 CEP104 CEP68 CH25H CHD7 CHMP4C
CIDEA CMKLR2 CNIH3 CNST COX18 CPE CSNK1G1 CSPP1 CTSO CXCR6 CYB561 CYTIP DCLRE1A DCLRE1C DDX31 DGKA DIS3L DOCK5 DOK1 DPY19L4 DUSP4 DUSP5 DYRK3 E2F3 EDNRA
EEF2KMT EFCAB7 EGFLAM ELMOD2 EPB41L3 ERCC6 EXOC6 EXOSC3 FAM13C FAM234B FAM76B FAM78A FAR1 FAS FBXO30 FCGBP FDXACB1 FNDC4 FRMD3 G2E3 GAB2 GABPB2 GBP2 GCC1 GCM1
GLIPR2 GNAZ GRK5 GTF3A HELQ HIVEP2 HOXB2 HOXB4 HSD17B1 I3LLG5_PIG IGF2BP2 IGFBP6 IL31RA INKA2 INPP5F IRAG2 ITFG2 KATNIP KBTBD3 KBTBD7 KCTD11 KIAA0754 KIF20B KLHL18 KLHL21
LAMA4 LCOR LIG4 LMBR1 LOC100124654 LOC100523310 LOC100736569 LOC102167001 LPCAT2 LRP12 LRRC8C LSM11 MAFF MAMDC4 MAML2 MAP4K1 MARVELD2 MCM4 ME3 MEGF8 MIS18BP1 MLH1 MLIP MMRN1 MORC3
MORN4 MRE11 MSANTD2 MSH2 MYCN NAA16 NCKAP5L NCKIPSD NCOA7 NDOR1 NEURL4 NEXN NPAS2 NRARP NSD2 NTN4 NXPE3 OGG1 OLFM1 OLFML2A OLR1 P2RX7 P2RY12 P3H3 PALB2
PAPOLG PCGF1 PDP1 PEBP4 PGAM2 PHC1 PIKFYVE PITPNM3 PKIA PLCG2 PLD1 PLD2 PLEKHH2 POLL PPP1R16B PPP1R3G PRKD1 PRKDC PRMT9 PTPRU RAB19 RAD52 RAD54L2 RANBP17 RASSF6
RECQL5 REL RERG RGS10 RHBDF2 RIPOR2 RRP1B SATB1 SCARF2 SCIMP SCNN1D SFMBT1 SH3PXD2A SHPRH SLAMF7 SLC12A9 SLC25A36 SLC2A11 SLC3A1 SLC9A1 SMURF1 SOCS4 SOCS7 SPOCK2 SSPN
ST6GAL2 STRADA STRIP2 SUN1 SYTL1 TASOR2 TBC1D9 TCAF1 TCEANC2 TCP11L2 TCTN2 TEX10 TFEB TGFB2 THAP9 THBS2 THEMIS2 TLCD3A TLN2 TLR6 TMEM139 TMEM154 TMEM63A TNFRSF12A TRAF3
TRIM14 TRIM35 TRIM66 TTC5 TUSC1 TYW5 UNC5A UNKL VANGL1 VRK1 WDCP WDFY4 WDR37 WLS YOD1 ZBTB2 ZFYVE26 ZMAT3 ZNF18 ZNF23 ZNF26 ZNF346 ZNF438 ZNF45 ZNF467
ZNF512 ZNF518A ZNF518B ZNF671 ZNF687 ZNF689 ZNF697 ZSCAN26 ZWILCH

Genes annotated directly: confidence 0, Array | confidence 1, FAANG (86):
AKAP10, AKAP7, ALKBH1, ANP32E, AP1S1, ARMC7, BCS1L, C1QTNF2, C3orf67, CCDC137, CD3G, CEP20, CLCF1, CMTR2, CNIH1, COMTD1, CORO1A, DDX23, DDX47, DERL3, DMAP1, E2F5, ERICH1, EVL, EXOC3L2,
EXOC3L4, F1RWE6_PIG, FST, FYB2, GPATCH1, GRAMD2B, HERC6, HNRNPLL, IFNAR2, INO80E, KIF3B, KLF4, LANCL1, LOC100620339, MACO1, MARK4, MATN2, MAU2, MECOM, METTL1, MRPL12, NCAPD2, NR2C2AP, OPLAH, PANX1,
PDXK, PGAM5, PIP4K2B, POLR1H, POU2AF1, PPP1R35, QPCTL, RAB11FIP1, RFXANK, RHNO1, RIMS1, RIPOR1, RMC1, RPAP3, RRN3, SASH1, SASS6, SEMA7A, SEPHS1, SETD9, SNRPD2, STYXL1, TCFL5, TEAD4, TINF2,
TMED6, TMEM234, TMEM65, TNFSF12, TRAF3IP2, TRAT1, TRIM41, TSFM, TUBGCP5, UPF2, USP1

Genes annotated directly: confidence 1, Aarhus; Array | confidence 2, FAANG (137):
- ABHD4 (abhydrolase domain containing 4, N-acyl phospholipase B)
- ADGRA3 (adhesion G protein-coupled receptor A3)
- ALOX5AP (arachidonate 5-lipoxygenase activating protein)
- ANAPC15 (anaphase promoting complex subunit 15)
- ANXA4 (annexin A4)
- ANXA5 (annexin A5)
- AP3S2 (adaptor related protein complex 3 subunit sigma 2)
- ARHGAP29 (Rho GTPase activating protein 29)
- ARL2BP (ADP ribosylation factor like GTPase 2 binding protein)
- ARPC5L (actin related protein 2/3 complex subunit 5 like)
- ATG13 (autophagy related 13)
- BECN1 (beclin 1)
- BRIX1 (biogenesis of ribosomes BRX1)
- BTG3 (BTG anti-proliferation factor 3)
- BUB3 (BUB3 mitotic checkpoint protein)
- CCNC (cyclin C)
- CD53 (CD53 molecule)
- CD58 (CD58 molecule)
- CD59 (CD59 molecule)
- CDK5RAP3 (CDK5 regulatory subunit associated protein 3)
- CLEC2D (C-type lectin domain family 2 member D)
- CMTM6 (CKLF like MARVEL transmembrane domain containing 6)
- COMMD1 (copper metabolism domain containing 1)
- COPS2 (COP9 signalosome subunit 2)
- COQ10B (coenzyme Q10B)
- COQ6 (coenzyme Q6, monooxygenase)
- CPD (carboxypeptidase D)
- CX3CR1 (C-X3-C motif chemokine receptor 1)
- CYC1 (cytochrome c1)
- DESI1 (desumoylating isopeptidase 1)
- DHFR (dihydrofolate reductase)
- DNAJB12 (DnaJ heat shock protein family (Hsp40) member B12)
- DNAJC10 (DnaJ heat shock protein family (Hsp40) member C10)
- DOCK1 (dedicator of cytokinesis 1)
- DOLPP1 (dolichyldiphosphatase 1)
- DPCD (deleted in primary ciliary dyskinesia homolog (mouse))
- DUSP11 (dual specificity phosphatase 11)
- EAPP (E2F associated phosphoprotein)
- EBAG9 (estrogen receptor binding site associated antigen 9)
- EMG1 (EMG1 N1-specific pseudouridine methyltransferase)
- ERLEC1 (endoplasmic reticulum lectin 1)
- FAM114A2 (family with sequence similarity 114 member A2)
- FAM174B (family with sequence similarity 174 member B)
- FAM204A (family with sequence similarity 204 member A)
- FAM3C (FAM3 metabolism regulating signaling molecule C)
- FBXO3 (F-box protein 3)
- FUT8 (fucosyltransferase 8)
- GART (phosphoribosylglycinamide formyltransferase, phosphoribosylglycinamide synthetase, phosphoribosylaminoimidazole synthetase)
- GCA (grancalcin)
- GGNBP2 (gametogenetin binding protein 2)
- GLCE (glucuronic acid epimerase)
- GMNN (geminin DNA replication inhibitor)
- GNL3 (G protein nucleolar 3)
- GPBP1L1 (GC-rich promoter binding protein 1 like 1)
- GPHN (gephyrin)
- GRB14 (growth factor receptor bound protein 14)
- GSK3A (glycogen synthase kinase 3 alpha)
- GTF2E2 (general transcription factor IIE subunit 2)
- HAL (histidine ammonia-lyase)

Identifier: BTO:0000759
Parent terms: is a digestive gland; is a viscus
